Supravalvar Aortic Stenosis, Eisenberg Type
Rattus norvegicus, Rat Genome Database disease ontology annotations

Identifier: DOID:9002377
Parent terms: is a supravalvular aortic stenosis
Evidence codes: ISO sequence orthology

Genes annotated directly (1):
- Eln (elastin): ISO from ClinVar PMID:10942104
